# SP2 human tf ARCHS4 coexpression

Organism: Homo sapiens
Source: Enrichr library ARCHS4 TFs Coexp
Set type: genes whose expression correlates most with the named gene across public RNA-seq samples
Resource: http://amp.pharm.mssm.edu/archs4

Genes (299):
ABCA7 ABTB1 AC018755.18 ADAM8 ADGRE5 AKNA ALOX5 ANAPC2 ANXA11 AP5B1 APBB1IP ARAF ARAP1 ARHGAP27 ARHGAP30 ARHGAP4 ARHGAP45 ARHGAP9 ARHGDIA ARHGEF1 ARHGEF2 ARRB2 ARRDC1 ATG2A ATP2A3
ATXN2L BAZ2A BCL3 BCL9L C10orf105 CAMTA2 CAPZB CASS4 CBX1P3 CCDC88B CCDC88C CCDC9 CCDC97 CCDC9B CD37 CD3E CD53 CDC42SE1 CEACAM3 CFP CHERP CIC CLASRP CNOT3 CORO1A
CORO7 COTL1 CREBBP CRTAM CRTC2 CRYZL1 CSF2RB CSK CSNK1G2 CTDSP1 CXCR1 CYBC1 CYTH1 DCAF15 DEF6 DENND1C DENND4B DHX34 DIAPH1 DNM2 DOK3 DPEP2 DTX2 DUSP15 EFHD2
EGLN2 EHBP1L1 EHD1 ELL EML3 EVI2B FAM157A FAM53B FBRS FCRL6 FGD3 FGR FLOT2 FMNL1 FZR1 GGA3 GMIP GNAI2 GNB2 GPR78 GPSM3 GRK2 GRK6 HCFC1 HCK
HCLS1 HDAC10 HLA-B HLA-C HLA-E HMGB1P17 HNRNPUL1 HOMER1 ICAM3 IFNAR2 IKBKB IMP4 IP6K3 ITGAL ITGB2 JAK3 KARS1 KCNA3 KDM6B KIR2DL3 KIR2DS2 KLF2 KMT2B KMT2D LCP2
LENG8 LILRB3 LIMD2 LRCH4 LRP10 LRRC25 LSP1 MAP3K11 MAP3K3 MARK2 MBD6 MBOAT7 MED1 MED15 MED25 MEF2D MLLT6 MMP25 MOB3A MSANTD4 MSN MYD88 MYO1F MYO9B NADK
NBEAL2 NCF1 NCF1B NCF1C NDOR1 NDUFB1P2 NFAM1 NFATC1 NKX2-1 NLRC5 NUAK1 PACS1 PBX2 PHOSPHO1 PIK3CD PIK3R5 PLAGL2 PLCB2 POLR2A POM121 POM121C PPM1M PPP1R18 PPP1R9B PPP6R1
PRKACA PRKCD PRKD2 PRMT2IP PRR12 PRR14 PRRC2A PSD4 PSTPIP1 PTK2B PTPN18 PTPN23 PXN R3HDM4 RAB11B RAB1B RAB43 RAB5C RAC2 RAPGEF1 RARA RASA3 RASAL3 RASGRP2 RASSF5
RAVER1 RBM33 RBM38 RC3H1 RELA REXO1 RGS14 RGS19 RGS9BP RHOG RIN3 RIPOR1 RNF166 RNF167 RNF44 RNPEPL1 RP11-172F4.2 RP11-206L10.2 RP11-315D13.1 RP11-330C7.3 RP11-841C19.1 RPL32P28 RPS6KA1 S1PR4 SAP25
SBNO2 SCAF1 SCAMP2 SEMA4D SEPTIN9 SETD1A SETD1B SF1 SF3A1 SF3A2 SH2B1 SH3BP1 SH3BP5L SHKBP1 SIN3B SIPA1 SMAP2 SNRPEP10 SP1 SPI1 SRCAP SRRM2 STAT6 STK40 STX11
STXBP2 SUN2 TAGAP TBC1D10C TCIRG1 TFE3 TFEB TGFB1 TICAM1 TLE3 TMC6 TMC8 TNFRSF1B TPP1 TRABD TRAPPC10 TRAPPC14 TRBV5-4 TRBV5-5 TREML3P TSC22D4 TYK2 UBALD1 UBALD2 ULK1
UNC13D UPF1 USF2 VASP VSIR WAS WBP2 WDTC1 WIPF1 WWP2 XCL1 XCL2 XKR3 XPO6 YPEL3 ZBTB7B ZC3H3 ZDHHC18 ZFAND3 ZMIZ2 ZNF592 ZNF646 ZNF865 ZYX
